protein secretion
Candida tropicalis MYA-3404, Gene Ontology annotations

The controlled release of proteins from a cell.

Identifier: GO:0009306
Parent terms: is a protein transport; is a secretion by cell; is a establishment of protein localization to extracellular region; is a protein localization to extracellular region
Aspect: biological process
Evidence codes: IEA electronic annotation

Genes annotated directly: acts upstream of or within, IEA (12):
SEC18, ARL1, VPS4, PEP12, VPS11, CUP5, SEC9, SEC4, YPT1, SSO2, PEP7, UBI4
